Organism: Homo sapiens
Source: Orphanet rare diseases and associated genes

Associated genes (13):
- MLLT10 (MLLT10 histone lysine methyltransferase DOT1L cofactor): part of a fusion gene, PMID:23673860
- TLX1 (T cell leukemia homeobox 1): part of a fusion gene, PMID:22516255 PMID:22516263
- SET (SET nuclear proto-oncogene): part of a fusion gene, PMID:29279377
- TLX3 (T cell leukemia homeobox 3): part of a fusion gene, PMID:22516255 PMID:22516263
- DDX3X (DEAD-box helicase 3 X-linked): part of a fusion gene, PMID:23673860
- ABL1 (ABL proto-oncogene 1, non-receptor tyrosine kinase): part of a fusion gene, PMID:29279377
- CNOT3 (CCR4-NOT transcription complex subunit 3): disease-causing somatic mutation(s), (not yet assessed) PMID:23263491
- NUP214 (nucleoporin 214): part of a fusion gene, PMID:29279377
- ZBTB16 (zinc finger and BTB domain containing 16): part of a fusion gene, PMID:29279377
- FLT3 (fms related receptor tyrosine kinase 3): disease-causing somatic mutation(s), PMID:16234090
- CDKN2A (cyclin dependent kinase inhibitor 2A): disease-causing somatic mutation(s), PMID:18838613
- TRA (T cell receptor alpha locus): part of a fusion gene, PMID:29279377
- SALL2 (spalt like transcription factor 2): part of a fusion gene, PMID:29279377

Associated genes: part of a fusion gene (9):
BCR, MYB, MYC, PICALM, STIL, TAL1, TCL1A, TRB, TRD

Disease: Precursor T-cell acute lymphoblastic leukemia
A rare acute lymphoblastic leukemia characterized by a neoplasm of lymphoblasts committed to the T-cell lineage, involving bone marrow and blood. A value of >25% bone marrow blasts may be used to define leukemia (as opposed to lymphoma) in cases with the presence of a mass lesion in addition to bone marrow involvement. Patients typically present with leukocytosis, and frequently with a large mediastinal or other tissue mass. Lymphadenopathy and hepatosplenomegaly are common.
Identifier: ORPHA:99861
Parent terms: is a Acute lymphoblastic leukemia
